microRNA set: ZXDA
Species: Homo sapiens
Database: miEAA, NPInter mature

microRNAs (8):
hsa-miR-17-3p, hsa-miR-20b-3p, hsa-miR-106b-3p, hsa-miR-106a-3p, hsa-miR-20a-3p, hsa-miR-93-3p, hsa-miR-519d-3p, hsa-miR-526b-3p
